# regulation of the force of skeletal muscle contraction (GO:0014728)

Organism: Homo sapiens
Source: miEAA, GO Annotations indirect mature

microRNAs (12):
- hsa-miR-4639-3p
- hsa-miR-627-3p
- hsa-miR-1236-3p
- hsa-miR-516b-5p
- hsa-miR-1299
- hsa-miR-4782-5p
- hsa-miR-557
- hsa-miR-5706
- hsa-miR-507
- hsa-miR-8064
- hsa-miR-6515-3p
- hsa-miR-4778-3p
